Compound: Syk inhibitor
Species: Homo sapiens
Database: Probes & Drugs

Targets (5):
- FCER2 (Fc epsilon receptor II): biochemical pActivity 6.5
- NTRK1 (neurotrophic receptor tyrosine kinase 1): biochemical pActivity 8.38; cellular pActivity 7.43
- NTRK2 (neurotrophic receptor tyrosine kinase 2): biochemical pActivity 8.12
- NTRK3 (neurotrophic receptor tyrosine kinase 3): biochemical pActivity 8.16
- SYK (spleen associated tyrosine kinase): inhibitor; biochemical pActivity 7.85; cellular pActivity 6.5
